Disease: Pseudopelade
Species: Homo sapiens
Database: DisGeNET, curated associations
UMLS: C0086873
Class: Disease or Syndrome

Associated genes (19):
- MBTPS2 (membrane bound transcription factor peptidase, site 2): score 0.33; GENOMICS_ENGLAND; 1 papers
- PPARG (peroxisome proliferator activated receptor gamma): score 0.31; GENOMICS_ENGLAND; 1 papers
- PARP1 (poly(ADP-ribose) polymerase 1): score 0.30; CTD; 1 papers
- AR (androgen receptor): score 0.30; CTD; 1 papers
- RHOA (ras homolog family member A): score 0.30; CTD; 1 papers
- ABCC2 (ATP binding cassette subfamily C member 2): score 0.30; CTD; 1 papers
- CRH (corticotropin releasing hormone): score 0.30; CTD; 1 papers
- GJB2 (gap junction protein beta 2): score 0.30; GENOMICS_ENGLAND; 1 papers
- MTHFR (methylenetetrahydrofolate reductase): score 0.30; CTD; 1 papers
- PRKAR1A (protein kinase cAMP-dependent type I regulatory subunit alpha): score 0.30; CTD; 1 papers
- SRD5A2 (steroid 5 alpha-reductase 2): score 0.30; CTD; 1 papers
- SUPV3L1 (Suv3 like RNA helicase): score 0.30; CTD; 1 papers
- VDR (vitamin D receptor): score 0.30; CTD; 2 papers
- ZFP36 (ZFP36 zinc finger CCCH-type): score 0.30; CTD; 1 papers
- TNFRSF10A (TNF receptor superfamily member 10a): score 0.30; CTD; 1 papers
- CLDN1 (claudin 1): score 0.30; GENOMICS_ENGLAND; 0 papers
- BRD4 (bromodomain containing 4): score 0.30; CTD; 1 papers
- ZDHHC13 (zDHHC palmitoyltransferase 13): score 0.30; CTD; 1 papers
- HR (HR lysine demethylase and nuclear receptor corepressor): score 0.30; CTD; 1 papers
